FBXL20 (Homo sapiens): relations recorded in curated interaction databases

FBXL20 interacts with BAX (BioGRID) [PMID 34587475]; BBC3 (BioGRID) [PMID 34587475]; CCDC47 (BioGRID) [PMID 35271311]; CUL1 (BioGRID) [PMID 22939629, 25593308, 29103612]; FBXO31 (BioGRID) [PMID 34587475]; PDE6D (BioGRID) [PMID 33961781]; PIK3C3 (BioGRID) [PMID 25593308]; PPP2R2A (IntAct) [PMID 34731788]; PVR (IntAct/BioGRID) [PMID 28514442]; RABGGTB (IntAct/BioGRID) [PMID 28514442, 33961781]; SKP1 (IntAct/BioGRID) [PMID 27705803, 32296183, 33961781]; UBE2D1 (BioGRID) [PMID 34587475]; YPEL1 (IntAct/BioGRID) [PMID 28514442, 33961781]; YPEL3 (IntAct/BioGRID) [PMID 28514442, 33961781].
FBXL20 is in a complex with CUL1 (IntAct) [PMID 11961546, 14681455, 15520277, 33234069, 34731788]; RBX1 (IntAct) [PMID 11961546, 14681455, 15520277, 33234069, 34731788]; SKP1 (IntAct) [PMID 11961546, 14681455, 15520277, 33234069, 34731788].